Organism: Homo sapiens
Source: singleCellBase
Tissue: Liver

Markers, PMID 31588021 (6):
- COL1A2 (collagen type I alpha 2 chain)
- COL3A1 (collagen type III alpha 1 chain)
- COL6A1 (collagen type VI alpha 1 chain)
- DCN (decorin)
- FAP (fibroblast activation protein alpha)
- PDPN (podoplanin)

Markers, PMID 32505533 (2):
- ACTA2 (actin alpha 2, smooth muscle)
- COL1A2 (collagen type I alpha 2 chain)

Markers, PMID 32976798 (2):
THY1, ACTA2

Cell type: Fibroblasts, Liver
Subtypes: Cancer associated fibroblasts (CAFS)
Papers: Tumor Cell Biodiversity Drives Microenvironmental Reprogramming in Liver Cancer | Single cell transcriptomic architecture and intercellular crosstalk of Human intrahepatic cholangiocarcinoma | Onco-fetal Reprogramming of Endothelial cellss Drives Immunosuppressive Macrophages in Hepatocellular Carcinoma
